Organism: Homo sapiens
Source: GTRD 20.06 (part 4 of 5)
Method: at least one ChIP-seq meta-cluster of the factor in the promoter, -1000 to +100 bp from the transcription start site

Bound genes, continued:
MINK1, MINPP1, MIOS, MIPEP, MIPEPP3, MIPOL1, MIR100HG, MIR103A2, MIR1206, MIR1227, MIR1245B, MIR1250, MIR125B1, MIR1289-1, MIR1293, MIR1302-3, MIR132, MIR137HG, MIR150, MIR152, MIR153-1, MIR1538, MIR155HG, MIR17HG, MIR191,
MIR1915, MIR1915HG, MIR193A, MIR193B, MIR193BHG, MIR199A1, MIR199A2, MIR200CHG, MIR210, MIR210HG, MIR2113HG, MIR212, MIR22HG, MIR23A, MIR27A, MIR301B, MIR30A, MIR3124, MIR3142HG, MIR3143, MIR3153, MIR3154, MIR3177, MIR3178, MIR3180-4,
MIR3180-5, MIR3181, MIR3187, MIR3188, MIR3189, MIR3190, MIR3193, MIR3199-2, MIR31HG, MIR320A, MIR338, MIR3613, MIR3619, MIR3649, MIR3651, MIR3659HG, MIR365BHG, MIR3661, MIR3667HG, MIR3678, MIR3681HG, MIR378A, MIR378D2HG, MIR3912, MIR3913-1,
MIR3928, MIR3936HG, MIR3978, MIR4258, MIR4289, MIR4428, MIR4449, MIR4453HG, MIR4458HG, MIR4470, MIR4479, MIR4482, MIR4492, MIR4500HG, MIR4512, MIR4515, MIR4519, MIR4521, MIR4522, MIR4530, MIR4536-1, MIR4638, MIR4664, MIR4665, MIR4669,
MIR4674, MIR4697HG, MIR4710, MIR4716, MIR4727, MIR4733, MIR4734, MIR4754, MIR4757, MIR4767, MIR4787, MIR4795, MIR4999, MIR5087, MIR5091, MIR5188, MIR548AL, MIR548AW, MIR548H3, MIR5695, MIR5696, MIR5706, MIR5708, MIR574, MIR5787,
MIR584, MIR6090, MIR616, MIR638, MIR6720, MIR6737, MIR6738, MIR6781, MIR6790, MIR6821, MIR6853, MIR7-3, MIR7-3HG, MIR7153, MIR7155, MIR760, MIR762, MIR762HG, MIR7845, MIR8070, MIR9-1HG, MIR9-3HG, MIR933, MIR99AHG, MIRLET7I,
MIRLET7IHG, MIS12, MIS18A, MIS18BP1, MISFA, MISO1, MISP3, MITD1, MITF, MIX23, MKKS, MKLN1, MKLN1-AS, MKNK1, MKNK2, MKRN1, MKRN2, MKRN3, MKS1, MLEC, MLF1, MLF1-DT, MLF2, MLH1, MLH3,
MLKL, MLLT1, MLLT10, MLLT3, MLLT6, MLPH, MLST8, MLX, MLXIP, MLYCD, MMAB, MMACHC, MMADHC, MMD, MME, MMP11, MMP14, MMP16, MMP17, MMP19, MMP2, MMP24OS, MMP7, MMS19, MMS22L,
MMUT, MNAT1, MND1, MNS1, MNT, MOAP1, MOB1A, MOB1B, MOB3A, MOB3C, MOB4, MOCOS, MOCS2, MOCS2-DT, MOCS3, MOGS, MOK, MON1A, MON2, MORC2, MORC3, MORF4L1, MORF4L2, MORN1, MORN2,
MORN4, MORN5, MOSMO, MOSPD2, MOSPD3, MOV10L1, MPC1, MPC2, MPDU1, MPDU1-AS1, MPG, MPHOSPH10, MPHOSPH6, MPHOSPH9, MPI, MPLKIP, MPND, MPP1, MPP3, MPP4, MPPE1, MPRIP, MPST, MPV17, MPV17L2,
MPZL1, MPZL3, MR1, MRAS, MRE11, MREG, MRFAP1, MRFAP1L1, MRFAP1L2, MRGBP, MRGPRG-AS1, MRI1, MRM1, MRM2, MRM3, MRNIP, MRNIP-DT, MRO, MROH1, MROH3P, MROH5, MROH6, MROH8, MRPL1, MRPL10,
MRPL11, MRPL12, MRPL13, MRPL14, MRPL15, MRPL16, MRPL17, MRPL18, MRPL19, MRPL2, MRPL20, MRPL20-AS1, MRPL21, MRPL22, MRPL24, MRPL27, MRPL28, MRPL3, MRPL30, MRPL32, MRPL33, MRPL34, MRPL35, MRPL36, MRPL37,
MRPL38, MRPL39, MRPL4, MRPL40, MRPL42, MRPL43, MRPL44, MRPL45, MRPL46, MRPL47, MRPL48, MRPL49, MRPL50, MRPL51, MRPL52, MRPL53, MRPL54, MRPL55, MRPL57, MRPL58, MRPL9, MRPS10, MRPS11, MRPS12, MRPS14,
MRPS15, MRPS16, MRPS17, MRPS18A, MRPS18B, MRPS18C, MRPS2, MRPS21, MRPS22, MRPS23, MRPS24, MRPS25, MRPS26, MRPS27, MRPS28, MRPS30, MRPS30-DT, MRPS31, MRPS31P5, MRPS33, MRPS34, MRPS35, MRPS5, MRPS6, MRPS7,
MRPS9, MRRF, MRS2, MRTFA, MRTFB, MRTO4, MS4A13, MSANTD2, MSANTD2-AS1, MSANTD3, MSANTD4, MSC, MSC-AS1, MSH2, MSH3, MSH4, MSH5, MSH5-SAPCD1, MSH6, MSI2, MSL1, MSL2, MSL3, MSMO1, MSN,
MSRA, MSRB1, MSRB2, MST1, MSTO1, MSX1, MT-CO1, MT-CYB, MT-ND6, MT-TA, MT-TC, MT-TE, MT-TH, MT-TL2, MT-TN, MT-TP, MT-TQ, MT-TS2, MT-TT, MT-TW, MT-TY, MT1X, MT2A, MTA1, MTA1-DT,
MTA2, MTA3, MTAP, MTARC2, MTBP, MTCH1, MTCH2, MTCL1, MTCL2, MTCO3P12, MTCP1, MTDH, MTERF1, MTERF2, MTERF3, MTERF4, MTF1, MTF2, MTFMT, MTFP1, MTFR1, MTFR1L, MTFR2, MTG1, MTG2,
MTHFD1, MTHFD1L, MTHFD2, MTHFD2L, MTHFR, MTHFS, MTHFSD, MTIF2, MTIF3, MTLN, MTM1, MTMR10, MTMR12, MTMR14, MTMR2, MTMR3, MTMR4, MTMR8, MTMR9, MTMR9LP, MTNAP1, MTND1P15, MTND5P11, MTO1, MTOR,
MTPAP, MTPN, MTR, MTRES1, MTREX, MTRF1, MTRF1L, MTRFR, MTRR, MTSS1, MTSS2, MTTP, MTURN, MTX1, MTX2, MTX3, MUC1, MUC3A, MUL1, MUS81, MUTYH, MVB12A, MVB12B, MVD, MVK,
MX1, MXD1, MXD3, MXD4, MXI1, MXRA7, MYADM, MYB, MYBBP1A, MYBL1, MYBL2, MYC, MYCBP, MYCBP2, MYCBP2-AS1, MYCBPAP, MYCL, MYCNOS, MYD88, MYDGF, MYEF2, MYEOV, MYG1, MYH10, MYH9,
MYL11, MYL12-AS1, MYL12A, MYL12B, MYL5, MYL6, MYL6B, MYL6B-AS1, MYLIP, MYLK, MYNN, MYO10, MYO15B, MYO18A, MYO18B, MYO19, MYO1B, MYO1B-AS1, MYO1C, MYO1D, MYO1E, MYO5A, MYO5B, MYO6, MYO9A,
MYO9B, MYOM2, MYOM3, MYPOP, MYRF, MYSM1, MYZAP, MZF1, MZT1, MZT2A, MZT2B, N4BP1, N4BP2, NAA10, NAA15, NAA16, NAA20, NAA25, NAA30, NAA35, NAA38, NAA40, NAA50, NAA50P2, NAA60,
NAA80, NAALADL2, NAB1, NAB2, NABP1, NABP2, NACA, NACC1, NACC2, NADK, NADK2, NADSYN1, NAE1, NAF1, NAGA, NAGK, NAGLU, NAGPA, NAGPA-AS1, NAGS, NAIF1, NALT1, NAMPT, NAMPT-AS1, NANOS1,
NANOS3, NANP, NANS, NAP1L1, NAP1L3, NAP1L4, NAPA, NAPB, NAPEPLD, NAPG, NAPRT, NARF, NARF-AS2, NARS1, NARS2, NASP, NAT10, NAT14, NAT9, NATD1, NAV2, NAV3, NAXD, NAXE, NBAS,
NBDY, NBEA, NBEAL1, NBEAL2, NBN, NBPF1, NBPF11, NBPF12, NBPF15, NBPF19, NBPF25P, NBPF26, NBPF3, NBR1, NBR2, NCAM2, NCAN, NCAPD2, NCAPD3, NCAPG, NCAPG2, NCAPH, NCAPH2, NCBP1, NCBP2,
NCBP2AS2, NCBP2L, NCBP3, NCDN, NCEH1, NCK1, NCK1-DT, NCK2, NCKAP1, NCKAP5L, NCKIPSD, NCLN, NCOA1, NCOA2, NCOA3, NCOA4, NCOA5, NCOA6, NCOA7, NCOR1, NCOR2, NCR3LG1, NCS1, NCSTN, NDC1,
NDC80, NDE1, NDEL1, NDFIP2, NDFIP2-AS1, NDN, NDNF, NDOR1, NDRG1, NDRG2, NDRG3, NDRG4, NDST1, NDST2, NDST3, NDUFA10, NDUFA11, NDUFA12, NDUFA13, NDUFA2, NDUFA3, NDUFA5, NDUFA6, NDUFA6-DT, NDUFA7,
NDUFA8, NDUFA9, NDUFAB1, NDUFAF1, NDUFAF2, NDUFAF3, NDUFAF4, NDUFAF5, NDUFAF6, NDUFAF7, NDUFAF8, NDUFB1, NDUFB10, NDUFB11, NDUFB2, NDUFB2-AS1, NDUFB3, NDUFB4, NDUFB4P2, NDUFB5, NDUFB6, NDUFB7, NDUFB8, NDUFB9, NDUFC1,
NDUFC2, NDUFC2-KCTD14, NDUFS1, NDUFS2, NDUFS3, NDUFS4, NDUFS5, NDUFS6, NDUFS7, NDUFS8, NDUFV1, NDUFV1-DT, NDUFV2, NDUFV2-AS1, NDUFV3, NEAT1, NECAB3, NECAP1, NECAP2, NECTIN2, NECTIN3, NECTIN4, NEDD1, NEDD4, NEDD4L,
NEDD8, NEDD8-MDP1, NEFM, NEGR1, NEIL2, NEIL3, NEK1, NEK10, NEK11, NEK2, NEK2-DT, NEK3, NEK4, NEK6, NEK7, NEK8, NEK9, NELFA, NELFB, NELFCD, NELFE, NEMF, NEMP1, NEMP2, NEMP2-DT,
NENF, NENFP3, NEO1, NEPRO-AS1, NET1, NETO2, NEU1, NEU3, NEU4, NEURL1B, NEURL2, NEURL4, NEUROD1, NEXN, NF1, NF2, NFAT5, NFATC2, NFATC2IP, NFATC3, NFATC4, NFE2, NFE2L1, NFE2L1-DT, NFE2L2,
NFE4, NFIA, NFIA-AS1, NFIB, NFIC, NFIL3, NFIX, NFKB1, NFKB2, NFKBIA, NFKBIB, NFKBID, NFKBIE, NFKBIL1, NFKBIZ, NFRKB, NFS1, NFU1, NFX1, NFXL1, NFYA, NFYB, NFYC, NGDN, NGEF,
NGFR, NGLY1, NGRN, NHEJ1, NHLRC2, NHLRC3, NHP2, NHS, NHSL1, NHSL2, NHSL3, NIBAN2, NICN1, NICOL1, NID1, NIF3L1, NIFK, NIFK-AS1, NIN, NINJ1, NINJ2, NINL, NIP7, NIPA1, NIPA2,
NIPAL2, NIPAL3, NIPBL, NIPSNAP2, NISCH, NIT1, NIT2, NKAIN1, NKAIN4, NKAP, NKAPD1, NKAPP1, NKILA, NKIRAS1, NKIRAS2, NKPD1, NKRF, NKTR, NKX2-5, NLE1, NLGN1, NLGN2, NLK, NLN, NLRC5,
NLRP1, NLRP12, NLRP14, NLRX1, NMB, NMD3, NME1, NME1-NME2, NME2, NME3, NME6, NME7, NMNAT1, NMNAT2, NMRAL1, NMRK1, NMT1, NMT2, NNMT, NNT, NOA1, NOAZFP, NOB1, NOC2L, NOC3L,
NOC4L, NOCT, NOD1, NOD2, NOG, NOL10, NOL11, NOL12, NOL3, NOL4, NOL4L, NOL6, NOL7, NOL8, NOL9, NOLC1, NOM1, NOMO1, NONO, NOP10, NOP14, NOP16, NOP2, NOP53, NOP56,
NOP58, NOP9, NOPCHAP1, NORAD, NOS1AP, NOSIP, NOTCH1, NOTCH2, NOTCH4, NOTUM, NOVA1, NOVA1-DT, NOX4, NOX5, NOXA1, NOXO1, NPAS1, NPAS2, NPAT, NPC1, NPC2, NPDC1, NPEPPS, NPFFR2, NPHP1,
NPHP3, NPHP3-ACAD11, NPHP3-AS1, NPHP4, NPIPB2, NPL, NPLOC4, NPM1, NPM3, NPR1, NPR3, NPRL2, NPRL3, NPTN, NPTXR, NPW, NQO1, NQO1-DT, NQO2, NQO2-AS1, NR1D1, NR1D2, NR1H2, NR1H3, NR2C1,
NR2C2, NR2C2AP, NR2F1-AS1, NR2F2, NR2F2-AS1, NR2F6, NR3C1, NR3C2, NR4A1, NR4A2, NR4A3, NR6A1, NRARP, NRAS, NRAV, NRBF2, NRBP1, NRBP2, NRDC, NRDE2, NREP, NRF1, NRG1, NRG2, NRGN,
NRL, NRM, NRN1, NRN1L, NRP1, NRP2, NRSN2, NRSN2-AS1, NRXN2, NSA2, NSD1, NSD2, NSD3, NSDHL, NSFL1C, NSG2, NSL1, NSMAF, NSMCE1, NSMCE1-DT, NSMCE2, NSMCE3, NSMCE4A, NSMF, NSRP1,
NSUN2, NSUN3, NSUN4, NSUN5, NSUN6, NSUN7, NT5C, NT5C2, NT5C3A, NT5C3B, NT5DC1, NT5DC2, NT5DC3, NT5M, NTAN1, NTAQ1, NTHL1, NTM, NTMT1, NTNG2, NTPCR, NTRAS, NTRK1, NTRK2, NUAK2,
NUB1, NUBP1, NUBP2, NUBPL, NUCB1, NUCB2, NUCKS1, NUCLEOLIN, NUDC, NUDCD1, NUDCD2, NUDCD3, NUDT1, NUDT11, NUDT13, NUDT14, NUDT15, NUDT16, NUDT16-DT, NUDT16L1, NUDT17, NUDT18, NUDT19, NUDT2, NUDT21,
NUDT22, NUDT3, NUDT4, NUDT5, NUDT6, NUDT7, NUDT8, NUDT9, NUF2, NUFIP1, NUFIP2, NUMA1, NUMBL, NUP107, NUP133, NUP153, NUP155, NUP160, NUP188, NUP205, NUP214, NUP35, NUP37, NUP42, NUP43,
NUP50, NUP50-DT, NUP54, NUP58, NUP62, NUP85, NUP88, NUP93, NUP93-DT, NUP98, NUPR1, NUS1, NUSAP1, NUTF2, NUTM1, NUTM2A-AS1, NUTM2B-AS1, NVL, NWD1, NXF1, NXN, NXNL2, NXPE3, NXT1, NXT2,
NYAP1, OAF, OARD1, OAS3, OASL, OAT, OAZ1, OAZ2, OAZ3, OBI1, OBSCN, OBSCN-AS1, OBSL1, OCEL1, OCIAD1, OCLN, ODAD1, ODAD2, ODAD3, ODAD4, ODC1, ODF2, ODF2L, ODR4, OFD1,
OGA, OGDH, OGDHL, OGFOD1, OGFOD2, OGFOD3, OGFR, OGFRL1, OGG1, OGT, OIP5, OIP5-AS1, OLA1, OLFM1, OLFM2, OLMALINC, OMA1, ONECUT1, OPA1, OPA3, OPLAH, OPN3, OPRD1, OPRL1, OPTN,
OR4B2P, OR51B5, OR51N1P, OR5B10P, OR7E94P, ORAI1, ORAI2, ORC1, ORC2, ORC3, ORC4, ORC5, ORC6, ORMDL1, ORMDL3, OS9, OSBP, OSBP2, OSBPL10, OSBPL11, OSBPL1A, OSBPL3, OSBPL5, OSBPL6, OSBPL7,
OSBPL8, OSBPL9, OSCAR, OSCP1, OSER1, OSER1-DT, OSGEP, OSGEPL1, OSGEPL1-AS1, OSGIN1, OSGIN2, OSMR, OSR2, OST4, OSTC, OSTF1, OSTM1, OTUB1, OTUD1, OTUD3, OTUD4, OTUD5, OTUD6B, OTUD6B-AS1, OTUD7B,
OTULIN, OTULIN-DT, OTX1, OVOS2P, OXA1L, OXA1L-DT, OXCT1, OXLD1, OXNAD1, OXR1, OXSM, OXSR1, OXTR, P2RX4, P2RX5, P2RX6, P2RX7, P2RY6, P3H1, P3H2, P3H2-AS1, P3H3, P3H4, P4HA1, P4HA2,
P4HB, PA2G4, PAAF1, PABIR1, PABIR2, PABIR3, PABPC1, PABPC1L, PABPC4, PABPN1, PACC1, PACRG, PACRGL, PACS1, PACS2, PACSIN3, PADI1, PADI4, PAF1, PAFAH1B1, PAFAH1B2, PAFAH1B3, PAFAH2, PAG1, PAGE2,
PAGE2B, PAICS, PAIP1, PAIP2, PAK1, PAK1IP1, PAK2, PALB2, PALLD, PALM, PALM2, PALM2AKAP2, PALM3, PALS1, PALS2, PAM, PAM16, PAN2, PAN3, PANK1, PANK1-AS1, PANK2, PANK3, PANK4, PANX1,
PAPLN, PAPOLA, PAPSS1, PAPSS2, PAQR3, PAQR4, PAQR8, PAQR9, PAQR9-AS1, PARAIL, PARD3, PARD6A, PARD6B, PARG, PARGP1, PARK7, PARL, PARN, PARP1, PARP10, PARP12, PARP14, PARP16, PARP2, PARP3,
PARP6, PARP8, PARP9, PARPBP, PARS2, PARVB, PASK, PATL1, PATL1-DT, PATL2, PATZ1, PAWR, PAWRP1, PAX6, PAX8, PAXBP1, PAXBP1-AS1, PAXIP1, PAXIP1-DT, PBDC1, PBK, PBRM1, PBX1, PBX3, PBX4,
PC, PCBD1, PCBD2, PCBP1, PCBP1-AS1, PCBP2, PCBP3, PCBP4, PCCA, PCCB, PCDH1, PCDH10, PCDH10-DT, PCDH18, PCDH7, PCDH9, PCDHA11, PCDHAC1, PCDHGC3, PCED1A, PCED1B, PCF11, PCGF1, PCGF2, PCGF3,
PCGF5, PCGF6, PCID2, PCIF1, PCLAF, PCLO, PCM1, PCMT1, PCMTD1, PCMTD2, PCNA, PCNP, PCNT, PCNX1, PCNX3, PCNX4, PCNX4-DT, PCOLCE, PCOLCE2, PCSK1N, PCSK4, PCSK6, PCSK7, PCSK9, PCTP,
PCYOX1, PCYOX1L, PCYT1A, PCYT2, PDAP1, PDCD10, PDCD11, PDCD1LG2, PDCD2, PDCD2L, PDCD4, PDCD5, PDCD6, PDCD6IP, PDCD6IPP2, PDCD7, PDCL, PDCL2, PDCL3, PDE11A, PDE1A, PDE2A, PDE2A-AS1, PDE3B, PDE4A,
PDE4B, PDE4C, PDE4D, PDE4D-AS1, PDE4DIP, PDE4DIPP6, PDE5A, PDE6D, PDE7A, PDE7B, PDE8A, PDF, PDGFA, PDGFA-DT, PDGFB, PDGFC, PDGFD, PDGFRA, PDGFRB, PDHA1, PDHB, PDHX, PDIA3, PDIA4, PDIA5,
PDIA6, PDIK1L, PDK1, PDK2, PDK3, PDK4, PDLIM1, PDLIM2, PDLIM4, PDLIM5, PDLIM7, PDP1, PDP2, PDPK1, PDPR, PDPR2P, PDRG1, PDS5A, PDS5B, PDSS1, PDSS2, PDXDC1, PDXDC2P, PDXDC2P-NPIPB14P, PDXK,
PDXP, PDXP-DT, PDZD11, PDZD2, PDZD7, PDZD8, PDZD9, PDZK1, PDZPH1P, PEAK1, PEBP4, PECR, PEDS1, PEDS1-UBE2V1, PEF1, PEG10, PELI1, PELI3, PELO-AS1, PELP1, PELP1-DT, PEMT, PENK, PENK-AS1, PEPD,
PER1, PER2, PER3, PERP, PES1, PET100, PET117, PEX1, PEX10, PEX11A, PEX11B, PEX11G, PEX12, PEX13, PEX14, PEX16, PEX19, PEX2, PEX26, PEX3, PEX39, PEX5, PEX6, PFAS, PFDN1,
PFDN2, PFDN4, PFDN5, PFDN6, PFKFB2, PFKFB3, PFKFB3-AS1, PFKFB4, PFKL, PFKM, PFKP, PFN1, PFN2, PFN4, PGAM1, PGAM5, PGAP1, PGAP2, PGAP3, PGAP4, PGAP6, PGBD1, PGBD2, PGBD4, PGD,
PGF, PGGHG, PGGT1B, PGK1, PGLS, PGLS-DT, PGM1, PGM2, PGM2L1, PGM3, PGP, PGPEP1, PGRMC2, PGS1, PHACTR2, PHACTR4, PHAF1, PHAX, PHB1, PHB2, PHC2, PHC3, PHETA1, PHF1, PHF10,
PHF12, PHF13, PHF14, PHF19, PHF20, PHF20L1, PHF21A, PHF21B, PHF23, PHF3, PHF5A, PHF6, PHF7, PHF8, PHGDH, PHIP, PHKA1, PHKA2, PHKB, PHKG1, PHKG2, PHLDA1, PHLDA2, PHLDA3, PHLDB1,
PHLDB2, PHLPP1, PHOSPHO2, PHPT1, PHRF1, PHTF1, PHTF2, PHYH, PHYHIP, PHYKPL, PI3, PI4K2A, PI4K2B, PI4KA, PI4KB, PIANP, PIAS1, PIAS2, PIAS3, PIAS4, PIBF1, PICALM, PICART1, PICK1, PID1,
PIDD1, PIERCE1, PIERCE2, PIEZO1, PIEZO2, PIF1, PIGA, PIGB, PIGBOS1, PIGC, PIGF, PIGG, PIGH, PIGK, PIGL, PIGM, PIGN, PIGO, PIGO-AS1, PIGP, PIGQ, PIGS, PIGT, PIGU, PIGV,
PIGW, PIGX, PIGZ, PIH1D1, PIH1D2, PIK3C2A, PIK3C2B, PIK3C3, PIK3CA, PIK3CA-DT, PIK3CB, PIK3CD, PIK3IP1, PIK3R1, PIK3R2, PIK3R3, PIK3R4, PIKFYVE, PILRB, PIM1, PIM3, PIMREG, PIN1, PIN1-DT, PIN4,
PINK1, PINX1, PIP4K2A, PIP4K2B, PIP4K2C, PIP4P1, PIP4P2, PIP5K1A, PIP5K1C, PIP5KL1, PIPOX, PIR, PISD, PITHD1, PITPNA, PITPNA-AS1, PITPNB, PITPNC1, PITPNM1, PITPNM2, PITPNM3, PITRM1, PITX1, PITX1-AS1, PITX2,
PIWIL2, PIWIL4, PJA2, PJVK, PKD1, PKD1P6, PKD2L2, PKIA, PKIB, PKIG, PKM, PKMP3, PKMYT1, PKN1, PKN2, PKN3, PKNOX1, PKP3, PKP4, PLA2G12A, PLA2G15, PLA2G4C, PLA2G4D, PLA2G4E-AS1, PLA2G6,
PLAA, PLAAT1, PLAAT3, PLAC8, PLAG1, PLAGL1, PLAGL2, PLAT, PLAU, PLAUR, PLBD2, PLCB3, PLCB4, PLCD3, PLCG1, PLCH1, PLCL2, PLCXD2, PLD1, PLD2, PLD3, PLD6, PLEC, PLEKHA1, PLEKHA3,
PLEKHA5, PLEKHA7, PLEKHA8, PLEKHA8P1, PLEKHB1, PLEKHB2, PLEKHF2, PLEKHG2, PLEKHG3, PLEKHG4, PLEKHG4B, PLEKHG5, PLEKHH1, PLEKHH3, PLEKHJ1, PLEKHM1, PLEKHM1P1, PLEKHM2, PLEKHM3, PLEKHO1, PLGRKT, PLIN3, PLK1, PLK2, PLK3,
PLK4, PLK5, PLOD1, PLOD2, PLOD3, PLP2, PLPBP, PLPP1, PLPP2, PLPP4, PLPP5, PLPP6, PLPPR1, PLPPR3, PLRG1, PLS1, PLS3, PLSCR1, PLSCR3, PLSCR4, PLTP, PLXDC1, PLXNA2, PLXNA3, PLXNB1,
PLXNB2, PLXNB3, PM20D2, PMAIP1, PMEL, PMEPA1, PMP22, PMPCA, PMPCB, PMS1, PMS2, PMS2CL, PMS2P3, PMS2P4, PMS2P7, PMVK, PNCK, PNISR, PNKD, PNKP, PNMA1, PNMA8A, PNMA8B, PNN, PNN-AS1,
PNO1, PNP, PNPLA3, PNPLA4, PNPLA6, PNPLA7, PNPLA8, PNPO, PNPT1, PNRC1, PNRC1-DT, PNRC2, POC1A, POC1B-GALNT4, POC5, PODN, PODNL1, PODXL, POFUT1, POFUT2, POFUT3, POFUT4, POGK, POGLUT1, POGLUT2,
POGLUT3, POGZ, POLA1, POLA2, POLB, POLD1, POLD2, POLD3, POLD4, POLDIP2, POLDIP3, POLE, POLE2, POLE3, POLE4, POLG, POLG-DT, POLG2, POLH, POLI, POLK, POLL, POLM, POLN, POLQ,
POLR1A, POLR1B, POLR1C, POLR1E, POLR1F, POLR1G, POLR1H, POLR1HASP, POLR2B, POLR2C, POLR2D, POLR2E, POLR2F, POLR2F-AS1, POLR2G, POLR2H, POLR2I, POLR2J, POLR2J2, POLR2J2-UPK3BL1, POLR2J3-UPK3BL2, POLR2J4, POLR2K, POLR2L, POLR2M,
POLR3A, POLR3B, POLR3C, POLR3D, POLR3E, POLR3F, POLR3G, POLR3GL, POLR3H, POLR3K, POLRMT, POM121, POM121C, POMGNT1, POMGNT2, POMK, POMP, POMT1, POMT2, PON2, POP1, POP4, POP5, POP7, POPDC3,
POR, PORCN, PORCN-DT, POT1, POU2AF3, POU2F1, POU2F2, POU3F1, POU4F1, POU6F1, PPA1, PPA2, PPAN, PPAN-P2RY11, PPARA, PPARD, PPARG, PPARGC1A, PPARGC1B, PPAT, PPCDC, PPCS, PPDPF, PPEF1, PPFIA1,
PPFIA3, PPFIA4, PPFIBP1, PPFIBP2, PPHLN1, PPIA, PPIB, PPIC, PPID, PPIE, PPIEL, PPIF, PPIG, PPIH, PPIL2, PPIL3, PPIL4, PPIL6, PPIP5K2, PPM1A, PPM1B, PPM1D, PPM1F, PPM1G, PPM1H,
PPM1J, PPM1K, PPM1K-DT, PPM1L, PPM1N, PPME1, PPOX, PPP1CA, PPP1CB, PPP1CC, PPP1R10, PPP1R11, PPP1R12A, PPP1R12A-AS1, PPP1R12B, PPP1R12C, PPP1R13B, PPP1R13B-DT, PPP1R13L, PPP1R14B, PPP1R14B-AS1, PPP1R15A, PPP1R15B, PPP1R16A, PPP1R18,
PPP1R2, PPP1R21, PPP1R26, PPP1R35, PPP1R35-AS1, PPP1R37, PPP1R3B, PPP1R3C, PPP1R3D, PPP1R3E, PPP1R3F, PPP1R42, PPP1R7, PPP1R8, PPP1R9A, PPP1R9B, PPP2CA, PPP2CB, PPP2R1A, PPP2R1B, PPP2R2A, PPP2R2D, PPP2R3A, PPP2R3B, PPP2R3C,
PPP2R5A, PPP2R5B, PPP2R5C, PPP2R5D, PPP2R5E, PPP3CA, PPP3CA-DT, PPP3CB, PPP3CB-AS1, PPP3CC, PPP3R1, PPP4C, PPP4R1, PPP4R2, PPP4R3A, PPP4R3B, PPP4R3B-DT, PPP4R4, PPP5C, PPP5D1P, PPP6C, PPP6R1, PPP6R2, PPP6R3, PPRC1,
PPT1, PPT2, PPT2-EGFL8, PPTC7, PPWD1, PQBP1, PRADC1, PRAF2, PRAG1, PRAME, PRAME-AS, PRANCR, PRC1, PRCC, PRCD, PRCP, PRDM1, PRDM10, PRDM10-DT, PRDM11, PRDM15, PRDM2, PRDM4, PRDM8, PRDX1,
PRDX2, PRDX3, PRDX4, PRDX5, PRDX6, PREB, PRECSIT, PRELID1, PRELID2, PRELID3A, PRELID3B, PRELID3BP5, PREP, PREPL, PREX1, PRH1, PRH1-PRR4, PRICKLE1, PRICKLE2-AS3, PRIM1, PRIM2, PRIMPOL, PRKAA1, PRKAB1, PRKAB1-AS1,
PRKAB2, PRKACA, PRKACB, PRKAG1, PRKAG2, PRKAR1A, PRKAR1B, PRKAR1B-AS2, PRKAR2A, PRKAR2A-AS1, PRKAR2B, PRKCA, PRKCE, PRKCH, PRKCI, PRKCSH, PRKD1, PRKD2, PRKD3, PRKD3-DT, PRKDC, PRKG1-AS1, PRKG2-AS1, PRKN, PRKRA,
PRKRIP1, PRKX, PRLH, PRMT1, PRMT2, PRMT2IP, PRMT3, PRMT5, PRMT5-DT, PRMT6, PRMT7, PRMT9, PRNP, PROCA1, PROCR, PRODHLP, PROM1, PRORP, PRORSD1P, PROS1, PROSER1, PROSER2, PROSER3, PRP4K, PRPF18,
PRPF19, PRPF3, PRPF31, PRPF38A, PRPF38B, PRPF39, PRPF39-DT, PRPF4, PRPF40A, PRPF40B, PRPF6, PRPF8, PRPS1, PRPS2, PRPSAP1, PRPSAP2, PRR11, PRR12, PRR14, PRR14L, PRR16, PRR29, PRR3, PRR4, PRR5L,
PRR7, PRRC1, PRRC2A, PRRC2B, PRRC2C, PRRG1, PRRG2, PRRT1, PRRT2, PRRT3-AS1, PRSS12, PRSS16, PRSS23, PRSS27, PRSS51, PRSS8, PRTFDC1, PRTG, PRUNE1, PRUNE2, PRXL2A, PRXL2B, PRXL2C, PSAP, PSAT1,
PSCA, PSD, PSD3, PSEN1, PSENEN, PSG4, PSG6, PSIP1, PSKH1, PSMA1, PSMA2, PSMA3, PSMA3-AS1, PSMA4, PSMA5, PSMA6, PSMA7, PSMB1, PSMB10, PSMB3, PSMB4, PSMB5, PSMB6, PSMB7, PSMB8,
PSMB9, PSMC1, PSMC2, PSMC3, PSMC3IP, PSMC4, PSMC5, PSMD1, PSMD10, PSMD11, PSMD12, PSMD13, PSMD14, PSMD14-DT, PSMD2, PSMD3, PSMD4, PSMD5, PSMD6, PSMD7, PSMD7-DT, PSMD8, PSMD9, PSME1, PSME2,
PSME3, PSME3IP1, PSME4, PSMF1, PSMG1, PSMG2, PSMG3, PSMG3-AS1, PSMG4, PSPC1, PSPH, PSRC1, PSTK, PTAR1, PTBP1, PTBP2, PTBP3, PTCD1, PTCD2, PTCD3, PTCH1, PTDSS1, PTDSS2, PTEN, PTGER2,
PTGER4, PTGES2, PTGES2-DT, PTGES3, PTGES3L, PTGES3L-AARSD1, PTGFR, PTGR2, PTGR3, PTGS2, PTK2, PTK2B, PTK6, PTK7, PTMA, PTOV1, PTOV1-AS1, PTOV1P1, PTP4A1, PTP4A2, PTPA, PTPDC1, PTPMT1, PTPN1, PTPN11,
PTPN12, PTPN13, PTPN14, PTPN18, PTPN2, PTPN21, PTPN22, PTPN23, PTPN23-DT, PTPN3, PTPN4, PTPN6, PTPN9, PTPRA, PTPRE, PTPRF, PTPRG, PTPRG-AS1, PTPRH, PTPRJ, PTPRK, PTPRM, PTPRO, PTPRS, PTPRU,
PTPRZ1, PTRH1, PTRH2, PTRHD1, PTS, PTTG1, PTTG1IP, PUDP, PUF60, PUM1, PUM2, PUM3, PURA, PURB, PURG, PUS1, PUS10, PUS3, PUS7, PUS7L, PUSL1, PVR, PVT1, PWP1, PWP2,
PWWP2A, PWWP2B, PWWP3A, PXDN, PXK, PXMP2, PXN, PXN-AS1, PXT1, PXYLP1, PYCARD-AS1, PYCR1, PYCR2, PYCR3, PYGB, PYGL, PYGO1, PYGO2, PYROXD1, PYROXD2, PYURF, PYY, QARS1, QDPR, QKI,
QNG1, QPCTL, QRICH1, QRSL1, QSER1, QSOX1, QSOX2, QTGAL, QTMAN, QTRT1, QTRT2, R3HCC1, R3HCC1L, R3HDM1, R3HDM2, R3HDM2-DT, R3HDM4, RAB10, RAB11A, RAB11B, RAB11B-AS1, RAB11FIP2, RAB11FIP3, RAB11FIP5, RAB12,
RAB14, RAB15, RAB18, RAB1A, RAB1B, RAB21, RAB22A, RAB23, RAB24, RAB25, RAB26, RAB27A, RAB27B, RAB28, RAB29, RAB2A, RAB2B, RAB30, RAB30-DT, RAB32, RAB33B, RAB33B-AS1, RAB34, RAB35, RAB35-AS1,
RAB39A, RAB3A, RAB3C, RAB3D, RAB3GAP2, RAB3IL1, RAB40B, RAB40C, RAB4A, RAB4A-AS1, RAB4B, RAB5A, RAB5B, RAB5C, RAB5IF, RAB6A, RAB6B, RAB7A, RAB7B, RAB8A, RAB8B, RABEP1, RABEP2, RABEPK, RABGAP1,
RABGAP1L, RABGAP1L-DT, RABGEF1, RABGGTA, RABGGTB, RABIF, RABL2A, RABL2B, RABL3, RABL6, RAC1, RAC2, RACGAP1, RACK1, RAD1, RAD17, RAD18, RAD21, RAD21-AS1, RAD21L1, RAD23A, RAD23B, RAD50, RAD51, RAD51-AS1,
RAD51AP1, RAD51C, RAD51D, RAD52, RAD54B, RAD54L, RAD9A, RAD9B, RADIL, RAE1, RAET1E-AS1, RAET1G, RAF1, RAG1, RAI1, RAI14, RALA, RALB, RALBP1, RALGAPA1, RALGAPA2, RALGAPB, RALGDS, RALGPS1, RALY,
RAMAC, RAMP1, RAN, RANBP1, RANBP10, RANBP17, RANBP2, RANBP3, RANBP3-DT, RANBP6, RANBP9, RANGAP1, RANGRF, RAP1B, RAP1GAP2-AS1, RAP1GDS1, RAP2A, RAP2B, RAP2C, RAP2C-AS1, RAPGEF1, RAPGEF2, RAPGEF3, RAPGEF5, RAPGEF6,
RAPH1, RARA, RARB, RARG, RARS1, RARS2, RASA1, RASA2, RASAL1, RASAL2, RASAL2-AS1, RASD1, RASD2, RASGEF1B, RASGEF1C, RASGRF1, RASGRP1, RASGRP2, RASGRP3, RASIP1, RASL11A, RASSF1, RASSF1-AS1, RASSF3, RASSF3-AS1,
RASSF4, RASSF5, RASSF8, RASSF8-AS1, RAVER1, RAVER2, RB1, RB1-DT, RB1CC1, RBAK, RBAK-RBAKDN, RBBP4, RBBP5, RBBP6, RBBP7, RBBP8, RBBP9, RBFA, RBFOX2, RBFOX3, RBIS, RBKS, RBL1, RBL2, RBM10,
RBM12, RBM12B, RBM12B-DT, RBM14, RBM14-RBM4, RBM15, RBM15-AS1, RBM15B, RBM17, RBM18, RBM19, RBM20, RBM22, RBM23, RBM25, RBM26, RBM26-AS1, RBM27, RBM27-POU4F3, RBM28, RBM3, RBM33, RBM33-DT, RBM34, RBM38,
RBM39, RBM4, RBM42, RBM43, RBM45, RBM47, RBM48, RBM4B, RBM5, RBM6, RBM7, RBM8A, RBMS1, RBMS3-AS3, RBMX, RBMX2, RBMXL1, RBP5, RBPJ, RBPMS, RBPMS2, RBSN, RBX1, RC3H1, RC3H1-DT,
RC3H2, RCAN1, RCAN3, RCBTB1, RCBTB2, RCC1, RCC1L, RCC2, RCC2-AS1, RCCD1, RCE1, RCHY1, RCL1, RCN1, RCN2, RCOR1, RCOR3, RDH10, RDH10-AS1, RDH11, RDH13, RDH14, RDH5, RDM1, RDM1P5,
RDUR, RDX, RECQL, RECQL4, RECQL5, REEP3, REEP4, REEP5, REEP6, REL, REL-DT, RELA, RELB, RELCH, RELL1, RELL2, RELT, REPIN1, REPS1, REPS2, RER1, RERE, RERG, RESF1, REST,
RETREG2, RETREG3, RETSAT, REV1, REV3L, REX1BD, REXO1, REXO2, REXO4, REXO5, RF02164, RFC1, RFC2, RFC3, RFC4, RFC5, RFESD, RFFL, RFK, RFNG, RFT1, RFTN1, RFWD3, RFX1, RFX2,
RFX3, RFX5, RFX5-AS1, RFX7, RFXANK, RFXAP, RGL1, RGL2, RGMB, RGMB-AS1, RGP1, RGPD8, RGS10, RGS12, RGS14, RGS16, RGS17, RGS19, RGS2, RGS20, RGS3, RGS4, RGS5, RGS6, RGS9,
RGS9BP, RHBDD1, RHBDD2, RHBDD3, RHBDF1, RHBDF2, RHCE, RHEB, RHEBL1, RHNO1, RHOA, RHOB, RHOBTB1, RHOBTB2, RHOBTB3, RHOC, RHOF, RHOG, RHOQ, RHOT1, RHOT2, RHPN1, RHPN1-AS1, RHPN2, RIBC1,
RIBC2, RIC1, RIC8A, RIC8B, RICTOR, RIDA, RIF1, RIGI, RIIAD1, RILP, RILPL1, RILPL2, RIMKLB, RIMOC1, RIMS2, RIMS4, RIN1, RIN3, RING1, RINL, RINT1, RIOK1, RIOK2, RIOK3, RIOX1,
RIOX2, RIPK1, RIPK2, RIPOR1, RIPOR3, RIPOR3-AS1, RIT1, RITA1, RLF, RLIG1, RLIM, RMC1, RMDN1, RMDN2, RMDN3, RMI1, RMI2, RMND1, RMND5A, RMND5B, RMP24, RMP64, RMRP, RN7SK, RN7SKP11,
RN7SKP114, RN7SKP175, RN7SKP192, RN7SKP276, RN7SKP70, RN7SL1, RN7SL123P, RN7SL181P, RN7SL191P, RN7SL2, RN7SL275P, RN7SL3, RN7SL30P, RN7SL32P, RN7SL346P, RN7SL418P, RN7SL446P, RN7SL454P, RN7SL471P, RN7SL521P, RN7SL525P, RN7SL635P, RN7SL657P, RN7SL672P, RN7SL684P,
RN7SL688P, RN7SL736P, RN7SL752P, RN7SL76P, RN7SL774P, RN7SL832P, RNA5S17, RNA5S6, RNA5SP106, RNA5SP146, RNA5SP155, RNA5SP174, RNA5SP18, RNA5SP21, RNA5SP283, RNA5SP328, RNA5SP351, RNA5SP40, RNA5SP41, RNA5SP478, RNA5SP492, RNA5SP80, RNA5SP89, RNASE11, RNASE4,
RNASEH1, RNASEH1-DT, RNASEH2A, RNASEH2B, RNASEH2C, RNASEK, RNASEK-C17orf49, RNASET2, RND2, RND3, RNF10, RNF103, RNF103-CHMP3, RNF11, RNF111, RNF113A, RNF114, RNF115, RNF121, RNF123, RNF126, RNF13, RNF130, RNF135, RNF138,
RNF139, RNF139-DT, RNF14, RNF141, RNF144A, RNF144B, RNF145, RNF146, RNF149, RNF150, RNF157, RNF166, RNF167, RNF168, RNF169, RNF170, RNF180, RNF181, RNF182, RNF185, RNF187, RNF19A, RNF19B, RNF2, RNF20,
RNF212, RNF213, RNF213-AS1, RNF214, RNF215, RNF216, RNF216P1, RNF217, RNF220, RNF225, RNF227, RNF24, RNF25, RNF26, RNF31, RNF32, RNF32-DT, RNF34, RNF38, RNF39, RNF4, RNF40, RNF41, RNF43, RNF44,
RNF5, RNF6, RNF7, RNF8, RNFT1, RNFT1-DT, RNFT2, RNGTT, RNH1, RNMT, RNPC3, RNPC3-DT, RNPEP, RNPEPL1, RNPS1, RNU1-133P, RNU1-155P, RNU1-2, RNU1-38P, RNU11, RNU12, RNU2-17P, RNU2-2, RNU4-2, RNU4-40P,
RNU4ATAC, RNU5A-1, RNU5A-8P, RNU5E-1, RNU5E-6P, RNU5F-1, RNU6-1, RNU6-1055P, RNU6-1276P, RNU6-1291P, RNU6-2, RNU6-237P, RNU6-268P, RNU6-485P, RNU6-7, RNU6-757P, RNU6-784P, RNU6-797P, RNU6-8, RNU6-841P, RNU6-845P, RNU6-859P, RNU6-9, RNU6-925P, RNU6-92P,
RNU6-951P, RNU6ATAC, RNU7-27P, RNVU1-14, RNVU1-15, RNVU1-19, RNVU1-2, RNVU1-21, RNVU1-22, RNVU1-23, RNVU1-26, RNVU1-27, RNVU1-28, RNVU1-2A, RNVU1-3, RNVU1-6, RNY1, RNY1P5, RNY3, RNY4, RO60, ROBO1, ROBO3, ROCK1, ROCK1P1,
ROCK2, ROGDI, ROM1, ROMO1, ROPN1L, ROR1, RORA-AS1, RORC, RP2, RP9, RP9P, RPA1, RPA2, RPA3, RPAIN, RPAP2, RPAP3, RPE, RPF1, RPF2, RPGR, RPGRIP1L, RPH3AL, RPIA, RPL10,
RPL10A, RPL10P15, RPL11, RPL12, RPL13, RPL13A, RPL13P5, RPL14, RPL15, RPL17, RPL17-C18orf32, RPL18, RPL18A, RPL19, RPL21, RPL21P35, RPL22, RPL22L1, RPL23, RPL23A, RPL23AP5, RPL23AP7, RPL23AP75, RPL23AP79, RPL23AP82,
RPL24, RPL26, RPL26L1, RPL26L1-AS1, RPL26P20, RPL27, RPL27A, RPL28, RPL29, RPL3, RPL30, RPL31, RPL32, RPL32P3, RPL34, RPL34-DT, RPL35, RPL35A, RPL36, RPL36A, RPL36A-HNRNPH2, RPL36AL, RPL36P6, RPL37, RPL37A,
RPL37A-DT, RPL38, RPL39, RPL39L, RPL4, RPL41, RPL5, RPL6, RPL7, RPL7A, RPL7L1, RPL8, RPL9, RPLP0, RPLP0P10, RPLP0P2, RPLP1, RPLP2, RPN1, RPN2, RPP14, RPP21, RPP25L, RPP30, RPP38,
RPP38-DT, RPP40, RPPH1, RPRD1A, RPRD1B, RPRD2, RPS10, RPS10-NUDT3, RPS11, RPS12, RPS12P18, RPS13, RPS13P8, RPS14, RPS15, RPS15A, RPS16, RPS17, RPS18, RPS19, RPS19BP1, RPS2, RPS20, RPS21, RPS21-DT,
RPS23, RPS24, RPS24P4, RPS25, RPS26, RPS27, RPS27A, RPS27AP4, RPS27L, RPS28, RPS29, RPS2P37, RPS2P53, RPS3, RPS3A, RPS4X, RPS4XP16, RPS5, RPS6, RPS6KA1, RPS6KA3, RPS6KA4, RPS6KA5, RPS6KA6, RPS6KB1,
RPS6KB2, RPS6KC1, RPS7, RPS8, RPS9, RPSA, RPSAP31, RPTOR, RPUSD1, RPUSD2, RPUSD3, RPUSD4, RRAGA, RRAGC, RRAGC-DT, RRAS, RRAS2, RRBP1, RRM1, RRM2, RRM2B, RRN3, RRP1, RRP12, RRP15,
RRP1B, RRP36, RRP7A, RRP7BP, RRP8, RRP9, RRS1, RRS1-DT, RSAD1, RSBN1, RSBN1L, RSF1, RSL1D1, RSL24D1, RSPH1, RSPH1-DT, RSPH14, RSPH3, RSPRY1, RSRC1, RSRC2, RSRP1, RSU1, RTBDN, RTCA,
RTCB, RTEL1, RTEL1-TNFRSF6B, RTF1, RTF2, RTKN, RTKN2, RTL10, RTL8A, RTL8B, RTL8C, RTN1, RTN2, RTN3, RTN4, RTN4IP1, RTN4R, RTN4RL1, RTRAF, RTTN, RUBCN, RUFY1, RUFY2, RUFY3, RUFY4,
RUMY1, RUNDC1, RUNDC3A, RUNX1T1, RUNX2, RUSC1, RUSC1-AS1, RUSC2, RUSF1, RUSF1-DT, RUVBL1, RWDD1, RWDD2A, RWDD2B, RWDD3, RWDD3-DT, RWDD4, RXFP1, RXRA, RXRB, RXYLT1, RYK, S100A1, S100A10, S100A11,
S100A12, S100A13, S100A14, S100A16, S100A2, S100A3, S100A4, S100A6, S100A8, S100P, S100PBP, S1PR1, S1PR2, S1PR5, SAAL1, SACK1A, SACK1D, SACK1G, SACK1H, SACM1L, SACS, SAE1, SAFB, SAFB2, SAMD10,
SAMD11, SAMD13, SAMD14, SAMD15, SAMD3, SAMD4A, SAMD4B, SAMD5, SAMD8, SAMHD1, SAMM50, SAMTOR, SANBR, SAP130, SAP18, SAP30, SAP30-DT, SAP30BP, SAP30BP-AS1, SAP30L, SAP30L-AS1, SAPCD2, SAR1A, SAR1B, SARAF,
SARDH, SARM1, SARS1, SARS2, SART1, SART3, SASH1, SASS6, SAT1, SAT1-DT, SATB2, SAV1, SAXO1, SAXO2, SAXO3, SAXO5, SAXO6, SAYSD1, SBDS, SBDSP1, SBF1, SBF2, SBF2-AS1, SBK1, SBNO1,
SBNO1-AS1, SBNO2, SC5D, SCAANT1, SCAF1, SCAF11, SCAF4, SCAF8, SCAI, SCAMP1, SCAMP1-AS1, SCAMP2, SCAMP3, SCAMP5, SCAND1, SCAND3, SCAND3-AS1, SCAP, SCAPER, SCARA3, SCARB1, SCARB2, SCARF2, SCARNA13, SCARNA16,
SCARNA2, SCAT2, SCAT8, SCCPDH, SCD, SCFD1, SCFD2, SCG2, SCLT1, SCLY, SCMH1, SCMH1-DT, SCML1, SCML2, SCN1B, SCN3A, SCN3B, SCN5A, SCN8A, SCN9A, SCNN1A, SCNN1D, SCNN1G, SCO1, SCO2,
SCOC, SCP2, SCPEP1, SCRIB, SCRN1, SCRN2, SCRN3, SCX, SCYL1, SCYL2, SCYL3, SDAD1, SDAD1P1, SDC1, SDC2, SDC3, SDC4, SDCBP, SDCBP2, SDCBP2-AS1, SDCCAG8, SDE2, SDF2, SDF2L1, SDF4,
SDHA, SDHAF1, SDHAF2, SDHAF3, SDHAF4, SDHAP1, SDHAP2, SDHAP3, SDHAP4, SDHB, SDHC, SDHD, SDK2, SDR39U1, SDR42E1, SDSL, SEC11A, SEC11C, SEC13, SEC14L1, SEC14L2, SEC14L5, SEC16A, SEC1P, SEC22A,
SEC22B, SEC22C, SEC23A, SEC23B, SEC23IP, SEC24A, SEC24B, SEC24B-AS1, SEC24C, SEC24D, SEC31A, SEC31B, SEC61A1, SEC61A2, SEC61B, SEC61G, SEC61G-DT, SEC62, SEC63, SECISBP2, SECISBP2L, SEH1L, SEL1L, SEL1L2, SELENOF,
SELENOH, SELENOI, SELENOK, SELENOM, SELENOO, SELENOOLP, SELENOS, SELENOT, SELENOW, SEM1, SEMA3A, SEMA3B, SEMA3C, SEMA3D, SEMA3F, SEMA4B, SEMA4C, SEMA4D, SEMA4F, SEMA4G, SEMA5A, SEMA6A, SEMA6A-AS2, SEMA6B, SEMA6C,
SENP1, SENP2, SENP3, SENP5, SENP6, SENP7, SENP8, SEPHS1, SEPSECS, SEPTIN1, SEPTIN10, SEPTIN11, SEPTIN2, SEPTIN3, SEPTIN5, SEPTIN7, SEPTIN7-DT, SEPTIN7P11, SEPTIN7P13, SEPTIN7P2, SEPTIN7P9, SEPTIN9, SEPTIN9-DT, SERAC1, SERBP1

Factor: BRCA1 (BRCA1 DNA repair associated)
